# inner dense plaque of desmosome

Organism: Homo sapiens
Source: Gene Ontology annotations
Aspect: cellular component
Evidence codes: ISS sequence or structural similarity

The desmosomal part containing the C-termini of desmoplakins which interact with the keratin intermediate filaments, serving to tether the intermediate filaments to the plasma membrane.

Genes annotated directly (1):
- VCL (vinculin): located in, ISS

Identifier: GO:0090637
Parent terms: is a cellular anatomical structure; part of desmosome
